Set: Adinazolam
Species: Homo sapiens
Database: Harmonizome dataset HMDB Metabolites of Enzymes
Description: A triazolo[4,3-a][1,4]benzodiazepine having a dimethylaminomethyl group at the 1-position, a phenyl group at the 6-position and a chloro substituent at the 8-position. (Chemical Entities of Biological Interest Ontology, CHEBI_251412)
Link: http://www.hmdb.ca/metabolites/HMDB14686
Set type: metabolite
Association: protein-metabolite associations by manual literature curation
Measurement: association by literature curation

Genes (18):
CYP2C19, CYP3A4, GABRA1, GABRA2, GABRA3, GABRA5, GABRB1, GABRB2, GABRB3, GABRD, GABRE, GABRG1, GABRG2, GABRG3, GABRP, GABRR1, GABRR2, GABRR3
